phosphatidylinositol phosphate binding
Danio rerio, Gene Ontology annotations

Binding to phosphatidylinositol phosphate.

Identifier: GO:1901981
Parent terms: is a phospholipid binding
Child terms with annotated genes: phosphatidylinositol-4,5-bisphosphate binding (18); phosphatidylinositol-3,4,5-trisphosphate binding (7); phosphatidylinositol-5-phosphate binding (4); phosphatidylinositol-3-phosphate binding (14); phosphatidylinositol-4-phosphate binding (7); phosphatidylinositol-3,5-bisphosphate binding (8)
Aspect: molecular function
Evidence codes: IBA biological aspect of ancestor; IEA electronic annotation; ISS sequence or structural similarity

Genes annotated directly (4):
- farp1 (FERM, ARH/RhoGEF and pleckstrin domain protein 1): enables, ISS PMID:29992992
- phlda2 (pleckstrin homology-like domain, family A, member 2): enables, IEA
- phlda3 (pleckstrin homology-like domain, family A, member 3): enables, IEA
- wdr45 (WD repeat domain 45): enables, ISS

Genes annotated directly: enables, IBA (11):
snx20 snx11 hip1 snx10b snx22 rubcn dennd1a plekhn1 snx10a hip1rb dennd1c

Further genes annotated to more specific terms (39):
amer1, amer2, arap1, arap1a, arap3, arfip1, arfip2a, arfip2b, bbs5, clvs2, exoc1, exoc7, fcho2, flii, golph3b, golph3l, gramd2aa, gsna, mapkap1, picalmb, rag2, sap30l, scin, scinlb, sdc4,
sestd1, si:ch211-11n16.2, si:ch211-176g13.8, snx14, snx27a, tecpr1a, veph1, vill, vps36, wdr45b, wipi2, zfyve1, zfyve26, zfyve28
